# SBDS

Organism: Homo sapiens
Source: miEAA, miRTarBase mature

microRNAs (2):
- hsa-let-7c-5p
- hsa-miR-590-3p
